Reactome Pathways 2024
Organism: Homo sapiens
Source: Harmonizome
Sets of proteins participating in pathways from Reactome, updated for 2024

KIT (Drug resistance of KIT mutants)
MMAA, MMUT (Diseases of mitochondrial beta oxidation)
RPS27A, UBA52, UBB, UBC (Maturation of protein E_9694493)
ISCU (Maturation of replicase proteins_9694301)
E2F1, PMAIP1, TFDP1, TFDP2, TP53 (Activation of NOXA and translocation to mitochondria)
CDC37, ERBB2, ERBIN, HSP90AA1 (Resistance of ERBB2 KD mutants to osimertinib)
RHAG, RHBG, RHCG (Rhesus glycoproteins mediate ammonium transport)
GLUL, SLC1A2, SLC1A3, SLC38A1 (Astrocytic Glutamate-Glutamine Uptake And Metabolism)
KIT (Dasatinib-resistant KIT mutants)
ABCG2, ALB, SLC22A1, SLC22A8, SLCO1A2 (Ciprofloxacin ADME)
BCKDHA, BCKDHB, DBT, DLD (Loss-of-function mutations in DLD cause MSUD3/DLDD)
NGF, NTRK1 (TRKA activation by NGF)
FGF2, GIPC1, TGFBR3 (TGFBR3 regulates FGF2 signaling)
NPC1L1, DDI2, SLC2A2, SLC2A5, SLC5A1 (Intestinal absorption; Any process in which nutrients are taken up from the contents of the intestine. (Gene Ontology, GO_0050892))
TXNRD1 (Metabolism of ingested MeSeO2H into MeSeH)
ALK (brigatinib-resistant ALK mutants)
PTK6, PTPN1, SRMS (PTK6 Down-Regulation)
ETHE1, SLC25A10, SQOR, SUOX, TST, TSTD1 (Sulfide oxidation to sulfate)
ALK (lorlatinib-resistant ALK mutants)
BAX, NELFB, NTRK3 (NTRK3 as a dependence receptor)
ENO1, PGK1 (Manipulation of host energy metabolism)
ADA, APRT, HPRT1, PNP (Diseases of nucleotide metabolism)
KCNK3, KCNK9 (TWIK-releated acid-sensitive K+ channel (TASK))
BLOC1S6, GNL3, PBRM1, XK, ZNF384 (Fusion and Uncoating of the Influenza Virion)
NPC1L1 (Intestinal lipid absorption)
GNS (MPS IIID - Sanfilippo syndrome D)
BAX, BID (Activation, translocation and oligomerization of BAX)
ALKBH2 (ALKBH2 mediated reversal of alkylation damage)
BAK1, BID (Activation and oligomerization of BAK protein)
HDAC1, HDAC2, HDAC3, NGF, NGFR, PRDM4 (p75NTR negatively regulates cell cycle via SC1)
